cellular response to glucose starvation
Bos taurus, Gene Ontology annotations

Any process that results in a change in state or activity of a cell (in terms of movement, secretion, enzyme production, gene expression, etc.) as a result of deprivation of glucose.

Identifier: GO:0042149
Parent terms: is a cellular response to starvation
Aspect: biological process
Evidence codes: IBA biological aspect of ancestor; IEA electronic annotation; ISS sequence or structural similarity

Genes annotated directly (5):
- ITFG2 (integrin alpha FG-GAP repeat containing 2): involved in, IEA; ISS
- PLIN2 (perilipin 2): involved in, IEA; ISS
- PRKAG1 (protein kinase AMP-activated non-catalytic subunit gamma 1): involved in, IBA
- PRKAG2 (protein kinase AMP-activated non-catalytic subunit gamma 2): involved in, IBA
- PRKAG3 (protein kinase AMP-activated non-catalytic subunit gamma 3): involved in, IBA

Genes annotated directly: involved in, IEA (23):
ASNS, ATG14, AXIN1, BHLHA15, EIF2AK3, FOXO3, HNRNPA1, HSPA5, KAT5, KICS2, KPTN, MTMR3, NFE2L2, NUAK2, PLIN3, PMAIP1, RRP8, SIRT1, STK11, SUV39H1, TULP3, YWHAZ, ZC3H12A

Genes annotated directly: involved in, ISS (4):
BECN1, PICK1, PSENEN, XBP1
